Kinase: MAP3K3 (mitogen-activated protein kinase kinase kinase 3)
Organism: Homo sapiens
Source: PTMsigDB
Category: kinase substrate sites from in vitro kinase-to-phosphosite screens

Substrates and sites (6):
- CCT2 (chaperonin containing TCP1 subunit 2): T246
- KPNA2 (karyopherin subunit alpha 2): T73
- MAP3K3 (mitogen-activated protein kinase kinase kinase 3): S145; S147; S337; S340; S166; S169; S175; S176
- NUP98 (nucleoporin 98 and 96 precursor): S679
- PSMA1 (proteasome 20S subunit alpha 1): T207
- RPS28 (ribosomal protein S28): T38
